Organism: Homo sapiens
Source: Harmonizome dataset COSMIC Cell Line Gene CNV Profiles
Set type: cell line
Association: gene-cell line associations by copy number variation of gene across cell lines
Measurement: copy number variation by microarray

Low copy number (2):
IGHD, LINC00226

Gene list: DB
disease: large cell lymphoma (Cell Line Ontology, CLO_0002709)
